Gene set: HRP1
Species: Saccharomyces cerevisiae
Database: YeastEnrichr library PPI Hubs BioGRID 2018
Set type: interaction partners of the named gene

Genes (65):
AEP1 AEP2 ATG1 ATP22 CCR4 CDC36 CDC39 CMR1 CRM1 CYC8 DHH1 DSN1 DUN1 EST1 GIS2 HHF1 HHF2 HMT1 HOG1 HRP1 HSP82 IKS1 ISR1 JHD2 KAP104
MKK2 MMS22 MOB1 MOT2 MYO1 NAB2 NAM7 NMD2 NOT5 NPL3 NUP100 NUP116 PEX29 PEX30 PHO85 POP2 PUF3 RBMX RBMY1F RNA14 RNA15 RNQ1 RPC82 RPN11 RPP0
RPS11A RPS24B RPS8A RPS9A SBP1 SES1 SLT2 SMT3 SPT5 SSA1 STE7 SUA7 TSR1 UBP10 YCK1
